Set: PEX3
Species: Homo sapiens
Database: Harmonizome dataset Pathway Commons Protein-Protein Interactions
Description: peroxisomal biogenesis factor 3. The product of this gene is involved in peroxisome biosynthesis and integrity. It assembles membrane vesicles before the matrix proteins are translocated. Peroxins (PEXs) are proteins that are essential for the assembly of functional peroxisomes. The peroxisome biogenesis disorders (PBDs) are a group of genetically heterogeneous autosomal recessive, lethal diseases characterized by multiple defects in peroxisome function. The peroxisomal biogenesis disorders are a heterogeneous group with at least 14 complementation groups and with more than 1 phenotype being observed in cases falling into particular complementation groups. Although the clinical features of PBD patients vary, cells from all PBD patients exhibit a defect in the import of one or more classes of peroxisomal matrix proteins into the organelle. Defects in this gene are a cause Zellweger syndrome (ZWS). [provided by RefSeq, Oct 2008] (NCBI Entrez Gene Database, 8504)
Link: http://www.ncbi.nlm.nih.gov/gene/8504
Set type: interacting protein
Association: protein-protein associations from low-throughput or high-throughput protein-protein interaction data
Measurement: association by data aggregation

Genes (63):
ABCD1, ABCD2, ABCD3, AGPS, ARHGEF2, ATAD1, CCT2, CCT4, CCT5, CCT6A, CCT7, CCT8, CHCHD4, CNOT1, CNP, DCTN1, DHRS4, DHX15, DNM1L, DNM2, DYNC1H1, DYNC2H1, E2F1, FAR1, GNPAT,
HNF4A, HNRNPF, HNRNPR, HSD17B4, IMPDH2, IQGAP1, IQGAP2, KIF11, LRPPRC, MAP2K2, MAX, MYC, PEX1, PEX10, PEX13, PEX14, PEX16, PEX19, PEX2, PEX26, PEX5, TAF1, TCP1, TCP11L1, TTC1,
TUBA1A, TUBA1B, TUBA4A, TUBB, TUBB2A, TUBB2B, TUBB3, TUBB4A, TUBB4B, TUBB6, TUBB8, TUBG2, UBC
